Organism: Caenorhabditis elegans
Source: Alliance of Genome Resources disease annotations
Evidence codes: IEA electronic annotation

Associated genes (1):
- gpb-1 (Guanine nucleotide-binding protein subunit beta-1;WD_REPEATS_REGION domain-containing protein): implicated via orthology, IEA based on GNB4 (Hsa)

Disease: Charcot-Marie-Tooth disease dominant intermediate F
A Charcot-Marie-Tooth disease intermediate type that has material basis in heterozygous mutation in the GNB4 gene on chromosome 3q28.
Identifier: DOID:0110206
Synonyms: autosomal dominant intermediate Charcot-Marie-Tooth disease type F; CMTDIF; GNB4-RELATED CONDITION
Parent terms: is a Charcot-Marie-Tooth disease intermediate type; is a autosomal dominant disease
